Disease: ataxia telangiectasia
Species: Caenorhabditis elegans
Database: Alliance of Genome Resources disease annotations
Description: An autosomal recessive cerebellar ataxia that is characterized by cerebellar ataxia, telangiectases, immune defects, and a predisposition to malignancy and that has material basis in homozygous or compound heterozygous mutation in the ATM gene on chromosome 11q22.
Identifier: DOID:12704
Synonyms: AT; AT1; ataxia telangiectasia syndrome; Boder-Sedgwick syndrome; cerebello-oculocutaneous telangiectasia; Louis-Bar syndrome
Parent terms: is a autosomal recessive cerebellar ataxia; is a telangiectasis; is a primary immunodeficiency disease; is a Neurocutaneous Syndromes; is a DNA Repair-Deficiency Disorders
Child terms with annotated genes: ataxia-oculomotor apraxia 4 (1); Ataxia Telangiectasia Like Disorder (2)
Evidence codes: IEA electronic annotation; IMP mutant phenotype

Associated genes (4):
- atm-1 (Serine/threonine-protein kinase ATM): implicated, IMP (tm5027) PMID:22350747; IMP (gk186) PMID:22350747; IMP PMID:16319925 | implicated via orthology, IEA based on ATM (Hsa), Atm (Mmu), Atm (Rno)
- hsp-1 (Heat shock protein hsp-1): implicated via orthology, IEA based on Hsc70-4 (Dme)
- atl-1 (Serine/threonine-protein kinase ATR;non-specific serine/threonine protein kinase): implicated via orthology, IEA based on mei-41 (Dme)
- hda-4 (Histone deacetylase 4): marker via orthology, IEA based on HDAC4 (Hsa)

Further genes annotated to more specific terms (3):
F21D5.5, mre-11, pcn-1
